Organism: Homo sapiens
Source: Enrichr library DepMap CRISPR GeneDependency CellLines 2023
Set type: genes whose CRISPR knockout reduces the fitness of a cancer cell line
Resource: https://depmap.org/

Genes (467):
ABHD15 ACD ADRM1 ADSS2 AGAP2 AHCYL1 AIFM1 ALDOC ALG12 ALG5 AMY2A ANKRD17 ANP32E AP1G2 APC2 ARF1 ARHGAP11A ARHGAP29 ARHGAP9 ARL4D ARPC2 ARPC5 ARPP19 ARSA ASB6
ASCL5 ATP23 ATP5MC1 BARD1 BAZ1B BCDIN3D BMF BNIP3 BORCS5 BPNT1 BRD1 BRK1 BTBD7 C12orf56 C17orf58 C2orf68 C8orf33 CALML6 CARM1 CCDC12 CCDC137 CCDC43 CCND3 CD276 CDC25A
CDC42EP4 CDH2 CDK6 CEBPB CENPF CENPX CEP43 CIAO2A CIMIP2A CITED2 CITED4 CKS2 CLK2 CLTB CMIP CNIH4 CNOT2 CNOT9 COA5 COG2 COG4 COIL COPS9 CORO6 COX11
COX5B CPAMD8 CPLANE2 CROCC CS CSH2 CTNNA1 CUL2 CYP27B1 CYP4F11 DDN DET1 DIP2B DNAJB11 DNAJC30 DPM2 DPM3 DPY19L2 DROSHA DUXA DVL3 DYNC1LI2 E2F1 EEF1AKMT3 EEFSEC
EFNA3 EGFR EIF3L ELF3 ELMO2 ENDOG ENSA EPC1 EPOP ERBB2 EXOC8 FAAP20 FADD FAF2 FAM174C FAM229A FAM50A FANCF FBLIM1 FBXL6 FERMT2 FIMP1 FKBP1A FOXC1 GAGE12H
GAS2L2 GATAD2A GCN1 GET4 GLI4 GLIPR1L1 GLRX3 GOLGA6B GPX8 GSDMD GTSE1 GTSF1 H1-2 H1-3 H1-4 H2AC25 H2AC7 H2AC8 H2BC18 H2BC3 H3-3B H3C1 H3C11 H3C3 H3C4
H3C6 H4C7 HAPLN2 HAPSTR1 HCFC1R1 HECTD1 HES3 HEXIM1 HM13 HMGN1 HNF1B HNRNPA2B1 HNRNPR HOXB5 HOXB9 HOXC10 HOXC11 HOXC5 HOXD11 HOXD13 HRAS HYI ICE2 IDH3A IDI1
IGFLR1 IMPDH2 INHBE INTS10 IRS2 ISYNA1 ITGAV JMJD6 KATNB1 KCNJ9 KIAA1143 KIF14 KIF18B KIF22 KIF2C KIFBP KLF16 KLF7 KLHL11 KMT2B KMT2D KNTC1 KRAS KRTAP10-9 KRTAP17-1
KRTAP4-3 L3MBTL1 LACTB LAGE3 LAMTOR4 LARP6 LGALS3BP LGALS7B LIMD2 LIN9 LLPH LRRC37B LSM14A LST1 LYZ MAFG MAFK MAIP1 MARCHF4 MARCHF5 MARCHF9 MARK2 MAST1 MAST2 MBTD1
MCCD1 MDM2 MEMO1 METTL15 MFSD1 MFSD11 MIB1 MKRN1 MOK MPV17L2 MRM1 MSI2 MSRB1 MT2A MTRF1 MUC20 MYG1 MYO18A MZF1 MZT2A NAGPA NAPRT NASP NCOA1 NCOA4
NDE1 NDUFA13 NFATC2IP NFE2L2 NFE2L3 NFKBIE NFRKB NIF3L1 NISCH NME2 NME3 NOAZFP NOX1 NPB NPEPPS NR0B2 NSMCE2 NUDT16L1 NUP35 OAZ1 OR2T2 OR4K1 OR4N2 OR6C6 OS9
OST4 P3H4 PAQR6 PARD3 PARD6B PBX2 PCDHGC3 PCGF6 PCNX3 PDCD6 PDZD4 PEX1 PEX14 PFKFB4 PGBDF PHF12 PHF13 PIGH PIGO PIGS PIGY PIK3CA PIK3R4 PLEKHM1 PNISR
POFUT4 POLR2M POU2F1 PPM1D PPM1G PPP1R1A PRCC PRDM10 PRKCI PROCA1 PRR7 PRRC2A PRX PSD4 PSPC1 PSTK PTAR1 PTBP1 PTH2 PTK2 PTMS PTTG1 PYM1 RAB11A RAB13
RAB1A RAB3A RAB4A RAB6A RAB7A RABL2A RAC3 RBM5 RBSN RDM1 RELA REM1 REX1BD RFK RHBDF1 RHBDL1 RHOF RHPN1 RILP RNF168 RNF217 RNF41 ROPN1L RPP25L RRAGA
RSAD1 RSPH9 S100A14 SCAND1 SCARF1 SCG5 SCNM1 SCYL1 SEC62 SEPHS2 SERF2 SETD2 SETD5 SETDB1 SETX SIGLEC11 SIMC1 SINHCAF SLC25A10 SLC25A38 SLC25A5 SLC2A1 SLC33A1 SLC38A2 SLC39A10
SLC39A9 SLC3A2 SLC7A5 SLMAP SMG8 SMIM7 SNAP29 SOWAHC SOX9 SPAG4 SPAG5 SPNS1 SPTSSA SSBP3 SSH2 STARD7 STK11 STUB1 STX10 SUGP2 SUZ12 SVBP TACC3 TADA2A TAF1D
TBC1D10B TBC1D10C TCERG1 TEDC2 TEKT4 TFAP4 TGFBRAP1 THOC6 THRAP3 TIMM8A TLCD1 TLN1 TMEM167A TMEM185B TMEM205 TMEM230 TMEM240 TMEM97 TMX2 TNS3 TOX4 TRIM61 TRIM9 TRMT61B TSC22D2
TSFM TTL TWF1 UAP1 UBA5 UBA6 UBE2O UBE2Q1 UBE2S UBE2V1 UBE2Z UBE4B UBIAD1 UBQLN1 UBR5 UFM1 UNC50 USP19 UXS1 VAT1 VCF2 VCL WASHC3 WDR26 WDR48
WDR54 WDTC1 WWTR1 XAGE3 XKR7 XRCC1 XXYLT1 XYLT2 YBX3 YWHAG ZFC3H1 ZFP36L1 ZFP36L2 ZNF593 ZNF658 ZNG1A ZRANB2

Gene set: Caki-2
